Buteo buteo: curated Gene Ontology annotations
Source: UniProt-GOA
Evidence codes: ISS sequence or structural similarity

mitochondrial inner membrane (cellular component, GO:0005743)
- MT-CO1 (Cytochrome c oxidase subunit 1): located in, ISS
- MT-CYB (Cytochrome b): located in, ISS

respiratory chain complex IV (cellular component, GO:0045277)
- MT-CO1: part of, ISS

cytochrome-c oxidase activity (molecular function, GO:0004129)
- MT-CO1: enables, ISS
